# Enpp/Carbonic anhydrase-IN-2

Organism: Homo sapiens
Source: Probes & Drugs

Targets (5):
- CA12 (carbonic anhydrase 12): biochemical pActivity 6.17
- CA9 (carbonic anhydrase 9): biochemical pActivity 6.48
- ENPP1 (ectonucleotide pyrophosphatase/phosphodiesterase 1): cellular pActivity 5.95
- ENPP2 (ectonucleotide pyrophosphatase/phosphodiesterase 2): cellular pActivity 5.97
- ENPP3 (ectonucleotide pyrophosphatase/phosphodiesterase 3): cellular pActivity 6.13
